Organism: Homo sapiens
Source: Harmonizome dataset GeneRIF Biological Term Annotations
Set type: biological term
Association: gene-biological term associations from literature-supported statements describing functions of genes
Measurement: association by literature curation

Genes (12):
- AICDA (activation induced cytidine deaminase)
- APOBEC3G (apolipoprotein B mRNA editing enzyme catalytic subunit 3G)
- CETP (cholesteryl ester transfer protein)
- COMT (catechol-O-methyltransferase)
- CPAP (centrosome assembly and centriole elongation protein)
- FKBP5 (FKBP prolyl isomerase 5)
- GSTT1 (glutathione S-transferase theta 1)
- IL1A (interleukin 1 alpha)
- KRT12 (keratin 12)
- LCAT (lecithin-cholesterol acyltransferase)
- MAPK8 (mitogen-activated protein kinase 8)
- MAPK9 (mitogen-activated protein kinase 9)

Gene set: vehicle
